Disease: Sterility, Postpartum
Species: Homo sapiens
Database: DisGeNET, curated associations
UMLS: C0038279
Class: Pathologic Function

Associated genes (28):
- AR (androgen receptor): score 0.30; CTD; 1 papers
- BMAL1 (basic helix-loop-helix ARNT like 1): score 0.30; CTD; 1 papers
- CEBPA (CCAAT enhancer binding protein alpha): score 0.30; CTD; 1 papers
- CEBPB (CCAAT enhancer binding protein beta): score 0.30; CTD; 1 papers
- CCN2 (cellular communication network factor 2): score 0.30; CTD; 1 papers
- CYP17A1 (cytochrome P450 family 17 subfamily A member 1): score 0.30; CTD; 1 papers
- CYP19A1 (cytochrome P450 family 19 subfamily A member 1): score 0.30; CTD; 1 papers
- DHFR (dihydrofolate reductase): score 0.30; CTD; 1 papers
- ESR1 (estrogen receptor 1): score 0.30; CTD; 1 papers
- ESR2 (estrogen receptor 2): score 0.30; CTD; 1 papers
- FSHB (follicle stimulating hormone subunit beta): score 0.30; CTD; 1 papers
- NR5A2 (nuclear receptor subfamily 5 group A member 2): score 0.30; CTD; 1 papers
- LEP (leptin): score 0.30; CTD; 1 papers
- LEPR (leptin receptor): score 0.30; CTD; 1 papers
- LHB (luteinizing hormone subunit beta): score 0.30; CTD; 1 papers
- LIF (LIF interleukin 6 family cytokine): score 0.30; CTD; 1 papers
- MTHFR (methylenetetrahydrofolate reductase): score 0.30; CTD; 1 papers
- PAPPA (pappalysin 1): score 0.30; CTD; 1 papers
- MAPK1 (mitogen-activated protein kinase 1): score 0.30; CTD; 1 papers
- MAPK3 (mitogen-activated protein kinase 3): score 0.30; CTD; 1 papers
- PRL (prolactin): score 0.30; CTD; 1 papers
- SMO (smoothened, frizzled class receptor): score 0.30; CTD; 1 papers
- NR2F2 (nuclear receptor subfamily 2 group F member 2): score 0.30; CTD; 1 papers
- TP53 (tumor protein p53): score 0.30; CTD; 1 papers
- NR1I2 (nuclear receptor subfamily 1 group I member 2): score 0.30; CTD; 1 papers
- CACNA2D2 (calcium voltage-gated channel auxiliary subunit alpha2delta 2): score 0.30; CTD; 1 papers
- ADIPOR1 (adiponectin receptor 1): score 0.30; CTD; 1 papers
- ADIPOR2 (adiponectin receptor 2): score 0.30; CTD; 1 papers
